Organism: Xenopus laevis
Source: Gene Ontology annotations
Aspect: molecular function
Evidence codes: IEA electronic annotation

Genes annotated directly (1):
- chat.L: enables, IEA

GO term: choline O-acetyltransferase activity
Catalysis of the reaction: acetyl-CoA + choline = acetylcholine + CoA.
Identifier: GO:0004102
Parent terms: is a O-acetyltransferase activity
